Organism: Homo sapiens
Source: GTRD 20.06 (part 1 of 2)
Method: at least one ChIP-seq meta-cluster of the factor in the promoter, -1000 to +100 bp from the transcription start site

Bound genes (5833):
NDUFB5 ZNF501 PPCDC NFATC3 PSMA3-AS1 FTH1 RPL41 TMBIM6 ZNF420 C8orf82 DNAJC4 ATP6V1E2 ENSG00000259641 CPLX2 AP001453.1 MMP11 PSMB1 ENSG00000262879 DPP8 PRCP PHF13 CD276 PHF20 MOSPD3 DDX47
TOB2 SPCS1 ADORA2A TSNAXIP1 THEM6 GRK4 CDC37L1 ISG15 ZNF766 VMA21 LOC124907725 MIR924HG SMIM7 UBE3D RPS5 ENSG00000279799 PPM1G OTUB1 NKAIN4 EIF4A1 ENSG00000267852 GLS2 RPL26 STAT3 ZNF276
MORC4 CHRNB2 NIFK TMEM18 TRAF6 EPM2AIP1 EIF2B5 FAAP20 ENSG00000124593 DHRS2 PIERCE2 MED31 ACTN1 CLK3 FAT1 RFX2 ENSG00000279609 EPC1-AS1 MTG1 BIRC5 RAD23A ENSG00000279546 TRIM33 ENSG00000173366 TATDN1
COPS7A TCEA1 WDR12 SKOR1-AS1 SEC31A ANG MMAB LCDR BUD31 MLPH FAM237A CCNJL MRPL18 MGAT4A H6PD AKR1B1 EWSAT1 NUDCD2 YWHAH ENSG00000267140 CLPB KATNA1 AFG2A H2AC13 GOLIM4
RRP7BP CNTNAP1 ENSG00000188002 AF129408.1 TGIF2 GPBP1L1 GLUL AL356652.1 ENSG00000267416 MIR454 ADRA1A NAT14 DDX11L5 LOC124902769 GTF2I ENSG00000231840 SLC26A11 SLC4A7 PTMA MLNR MSL2 SLC25A45 ENSG00000273734 ANKRD17 SRSF11
EFNA4-EFNA3 TMEM74B NDUFB10 TNPO2 TCOF1 RNVU1-19 TMEM30A-DT ENSG00000233246 GMPR2 PRR13 CACNG2 MYO19 ESCO1 ING5 S100A4 GPR176-DT ENSG00000253552 CDC20 SERPINA10 NEDD9 TATDN3 ZNF516 ANKRD46 EMID1 INO80C
PTPRA SLC35F6 ENSG00000261002 LINC01278 PPP2R5B MNT CRYZL2P-SEC16B TRAPPC14 FANK1 FOXP1 STMN1 LOC105372705 ABCA4 TFB2M LOC101929270 GOSR1 CDCA5 ZNF688 AC123595.2 MARS1 IDUA ATP5MF AP3M1 MAFB CBX5
ELF2 ITGB2 PBX3 CDK11A CFLAR MRPS6 RPP38-DT PPP2R1B EPCIP-AS1 ENSG00000249898 SLX4IP SHQ1 KLF6 SPTAN1 EPC2 C3 AC005342.1 H2AC10P CHRNA4 SPEF2 ZNF609 AGBL2 SLC66A3 USP7 TMBIM4
ZSCAN22 HMGA1 SRFBP1 MAFA-AS1 SIRT6 LUCAT1 SH3BGRL2 ELK4 CCDC88B DHRS7B TCP1 OGFOD3 MTIF3 SRSF3 ENSG00000235371 WDR59 CKAP2 DDX46 ANO10 RTEL1 CHD9 SOS1 MTHFSD SYT14 RNA5SP21
RAB31 MAPK8IP1 TYW1B VWC2L KSR1 ISL2 NIPA1 CHADL CGGBP1 ENSG00000228782 C2CD5 SLC4A1AP SKP2 LTO1 HELZ PRPF19 DDX39B-AS1 SLC25A12 ENSG00000235021 KIF22 MIR4519 ISOC2 ATP6V0E2 PFN2 SDHAP3
ETF1 CEP162 LUC7L3 PROZ ANKRD52 POLR2C COPS5 SQSTM1 TMEM185B TRAF2 ENSG00000259347 KLHDC2 ENSG00000279306 COPG1 ENSG00000240063 GGACT XRCC2 SMG7-AS1 AP4M1 CTDP1 SREBF2 LRR1 CRBN PTRH1 ENSG00000234535
ACBD4 H2AC16 RSU1 MACO1 RO60 MBTD1 LMBR1 EXOSC8 MCMBP ACOX1 ANO7 SHLD2 AGAP3 KIF18B ALG5 ZNF496 DYNLT2B CD19 MDM4 LINC01409 CALR TNRC6A DDX18 CUX1 UCHL5
ALKBH1 ENSG00000279886 TBL3 TMEM82 NAA40 G3BP1 EEA1 KATNIP TTC14-DT TMEM254 AC245052.1 TYW5 ACAT2 DAZAP1 ATP5F1B DYNLL1 LHX6 IGF2BP1 ETFA ZNF252P GAPDH PCGF3-AS1 ANAPC5 ZSCAN2 COLEC11
ENSG00000256591 ENSG00000214265 ENSG00000278050 CCDC106 PSMD11 BAHD1 GOLGA7B UBE2J1 SLC9B1 PRPSAP2 ATP2C1 AC025165.5 TNS2 PDS5A SNX10 KIF15 FOXJ2 TMEM63A LMTK2 RETREG2 PDPR2P INO80B CTBS PPM1B USP14
METAP2 AC020659.2 ATP5MF-PTCD1 CHML AL161937.1 CNTROB ZNF579 BANF1 NCBP2 CAMK2D TMCC3 TRAF1 COPS8 ENSG00000257355 HAP1 F5 SSU72 DMAP1 AFG3L2 IZUMO4 FOXN2 MCF2L ZNF227 AHNAK ENSG00000256100
TMEM230 SEC14L1 ENSG00000260282 ACE PIM3 RPS12 PHF8 DCK HAAO TM7SF3 AC245014.1 ENSG00000203804 KLHL28 AC005696.1 TAFA4 GART CSTPP1 AP000769.2 FBXO4 IER3 RPS21-DT QTMAN ENSG00000273106 SMIM19 ENSG00000260233
ZNF417 SMC5 EFTUD2 NFKBIA AL691482.3 BBC3 RPL22 NPTN SMAD2 ENSG00000259235 HIBCH SCAMP3 HAUS5-DT RPS15A ETV2 PSMD6 AL353771.1 DENND2B HNRNPAB DIAPH3 NME7 PRPF40B NR3C1 IRAG1-AS1 SLC51B
COPB2-DT SANBR C7orf57 TMED10 MTMR9LP SNUPN LGI4 RPS3 ANKS6 TPD52L2 SEC23A-AS1 CDK9 POLR2B ZNF747 TGFBI CILK1 ENSG00000261147 CFAP97 SLC25A1 ENSG00000249494 PICALM C8orf44 EEPD1 CARHSP1 NCKAP5L
MFF NUDC TM9SF3 PRMT2IP SNORD27 STPG2 DENR SUOX LOC101927609 AC012358.3 ABHD3 PSMF1 STARD7 AC137590.2 LOC127814295 CCDC122 FBXL9P VEZT PIPOX FZD4 IER5 LRRC8D HSPB1 HIVEP2 SELENOT
JUNB UBE3A UBALD1 RBM4 YPEL1 PIGC GLT8D1 PAICS IL11RA SNORD84 GALNT2 SHH TMC6 ZNF875 NGEF EFEMP2 MRPS24 ENSG00000230084 ENSG00000064489 AC005332.1 GRN AC006213.2 LHPP SLC45A4 SEMA4C
PRDX5 WDSUB1 COPS9 ENSG00000255254 PHGDH AGAP1-IT1 YARS1 ENSG00000270316 RAB3IP GORASP2 MIR320A UBE2Z TMEM150B ITK PRLR RBFA TSTD3 PIGF RNU5F-1 LOC100130612 MCL1 ENSG00000274605 PLK1 TAF10 TMSB10
AC011445.2 PNRC1-DT MIDN THUMPD1 ATF7IP2 CD164 SDAD1 IFT38 MATK CAPNS1 SSBP3 UBC RNA5SP158 TOGARAM1 ENSG00000181222 ADAM15 STXBP4 IKBKB-DT ZCCHC2 SLC2A1-DT CDADC1 PAFAH2 DNAI7 CLINT1 RHEBL1
DHX33 AP001432.1 SERTAD2 IL4R ZNG1F ENSG00000261348 ASGR1 JRKL ZW10 IFFO2 EPM2A SEMA3G PSMC2 PNPLA7 ENSG00000225511 ZCCHC17 NT5DC3 ZNF223 ENSG00000279689 ZNF415 TXNRD1 AGPS-DT CHMP6 RNVU1-14 ZNF295-AS1
DFFA TBCK AC139149.1 RALGAPA1 CDK2AP2 RNU7-27P CYP2U1 PGM3 PPM1H MPHOSPH9 SLC6A12 RMDN2 BCL9L ZNF841 BORCS8 ZNF451 COASY AC009133.4 TRMT112 METTL18 PIWIL4 ZNF232-AS1 ENSG00000223473 PAFAH1B3 ZNF696
RPEL1 YKT6 PAH AC008735.2 ACTR5 NKTR ARID1B UQCRH SPAG4 NEIL1 IDE RAP1GDS1 COQ8A CEP290 ANKRD36B ENSG00000273047 ENSG00000272647 COG1 CIPC EBLN3P ATP8B1-AS1 RPS7 SECISBP2L ITGB4 NAGLU
RPP38 PSME4 HABP4 ENSG00000246889 ZNF180 GOLGA4 TAF8 MIR1302-3 RMI2 ZNF28 HES1 POM121C HDDC3 DNPEP PANK1 CEBPB-AS1 MRPL9 VGF SPOP GCC2-AS1 MLLT1 ENSG00000277755 TOM1L2 FKBP9 MATN1-AS1
OPLAH MIR933 DPP7 DNAI4 IBA57 ZWILCH PUF60 AC130343.2 CNST TOPORS NPDC1 USP38 AL139383.1 RNA5SP155 ACIN1 DMXL1 ENSG00000270504 RPS26 NEDD4L FRG1BP ATP5MC2 RPL7L1 CKLF-CMTM1 NEU3 PKN2
NFE2L3 FIP1L1 CACNA2D4 ZNF691 SGO2 SLC35E1 ZNF574 MAPRE1 TCF24 COPB2 UBAP2 ZNF641 DHX9 RPS27 DDX3X ENSG00000225975 ENSG00000261427 NNT MARK3 ENSG00000186301 SLC9A5 ANKRD1 ZNF691-DT TEAD3 LRCH3
SRA1 NDEL1 TEX19 BCAT2 BACE1 LRRC42 AL353747.2 SFXN2 ENSG00000203321 KCNJ11 TCHP MAP2K6 NEMF PRKCQ-AS1 HEATR5A-DT MAP4K1-AS1 TIMM17A H4C3 ZFYVE26 B4GALT2 TMEM177 VILL BICD1 SAP30BP POLR3F
ZMAT3 UBR5 ZNF441 CANX AURKA MCM9 ZKSCAN5 LOC105377329 SASS6 SEC1P KIF2A WDR83 AC133919.2 SPMIP6 UBE2L3 RLIG1 STXBP6 GORAB-AS1 ALPL ARHGEF18 ENSG00000198106 FAHD1 TIMM29 BACC1 USP34
DST ENSA MKLN1 UBA6-DT LRCH4 KLHL24 LAP3 ENSG00000264538 OGT SOX12 ZNF398 ENSG00000266824 LIPT1 FAM234B TFRC ENSG00000269476 COSMOC TEDC1 GABRE MRPS5 PFDN4 NECTIN2 SAFB2 RPL26L1 ANXA8L1
KLLN CFDP1 ENSG00000283321 PPP4R3B-DT PCCB RWDD2A PCYT1A SVOP INTS1 PRORSD1P ENSG00000267321 MRPL17 AC034102.3 HSDL2 TBC1D4 METTL14-DT RPL26L1-AS1 PSMC4 SLC16A1 SGO1 ENSG00000267191 TMEM123 ENSG00000248101 SUCO ENSG00000230438
THOC5 PHLPP2 RRM2B ANKRD24 LINC03143 MRRF ING2-DT ANKRD34A ENSG00000274798 TBX1 PLCG1-AS1 NOC3L STMP1 CASP2 PDCD2L DRAM2 ROMO1 VPS11 ATP6V0C SPSB3 ENSG00000227634 AP003119.3 INCA1 ENSG00000261067 EPHX2
HEXA-AS1 SYCE3 ENSG00000105889 PSMC1 CRY2 GOLGA7B-DT CYB5R4 STK25 AC126763.1 PBLD DUSP3 ENSG00000225640 AADACP1 ENSG00000260404 UBALD2 MIR7-3 ENSG00000233937 COL9A2 BPTF APEH WRAP73 PFN4 SASH1 RHNO1 HNRNPA1
SLAIN2 SLC7A11 PSMG2 TSACC NHSL1 RNF14 MARCHF8 ACSL4 BROX AL031665.2 ECE2 PFDN2 VCPIP1 DNAJC8 RRP1B INIP RAB20 PRKD2 ENSG00000242797 SDF2L1 PDE5A PCCA TTLL11 AC010654.1 TATDN2
TOB1 ARFGAP1 NOXA1 AARS1 WASH2P CEBPG SARDH STAM ENSG00000234688 CCDC71 FKTN ENSG00000167774 TCERG1 KBTBD4 FLOT1 ADAT1 SPRY1 DIS3 PLCD3 HDAC4 API5 FASN PSMG3-AS1 TFB1M CDKL4
ZNF668 NCKAP1 HEXA PCBP1-AS1 URB1 SLC20A2 SEC13 LINC01270 ENSG00000257767 PIK3CB LINC00680 DHODH CBFA2T2 LRRC47 DPH5 ZNF770 TEX2 ARL6IP1 RMND1 AHSA2P ONECUT1 AGO4 ENSG00000229582 GNL3 CSE1L-DT
ZFYVE27 EIF4H ASB1 WDR87 SON GET3 MRPS31P5 STT3A PTP4A2 RAB3D AHCY MAPK8IP3 PABIR2 CAD PLEKHG2 MYOM3 SLC2A11 AC092295.1 IQSEC1 NUDT16-DT PI4K2A RABIF NPPC KDM4A TSPAN10
ENSG00000275645 NUP214 ZNF768 IPO11 FMC1-LUC7L2 ZNF614 RANBP2 JTB EIF3H MRPS30 ATP5F1A PDHX ERRFI1 METTL2B MRPL44 MIR5580 DHRS13 STX4 STAG3L5P RPS29 PEX1 ENSG00000256966 PMF1 RPS15 KIF2C
RDH10-AS1 ACADVL MICU1 ZNRF3 FBXO34 BTG3 VDAC3 STOX1 PARP3 ZNF652-AS1 LRRC8A MECR SLC25A22 GNA13 ENSG00000258924 DPP9 CLK1 ENSG00000169093 MFN2 TTYH3 RALGAPA2 TRAPPC1 ENSG00000277072 CRIPT DTX4
PPP1CC CCDC171 PLPPR1 AL645608.1 LOC124902280 BZW1 AKR1C1 ENSG00000280890 ST3GAL3 CNNM2 CCDC88C INPP5K RAD18 MAX ZNF789 GAPVD1 HHATL-AS1 LINC01273 PPP2R5D RIOK2 ATP6V1G2 PSCA RNVU1-6 ENSG00000223635 PLEKHG4
FLYWCH2 CBX2 GNB5 SRP19 FAM133B SELENOW ABHD5 PON2 ATXN1L EFHC1 ROGDI CDCA4 PSMD8 STK16 PARL ANXA2 ARID5B TAF6 CSTF1 AFG1L FUZ MIR4435-2HG RBM28 SYN1 KLHDC8B
COMMD5 FBRS ERMP1 RALGDS CDKN2AIP SLC25A25 PATZ1 LINC03064 RBL2 RABL2A PTEN NCR3LG1 MRPL14 RN7SL346P ZKSCAN2-DT WFDC3 CLASRP RXRB MSH5-SAPCD1 NUP93 ABCA3 KRR1 STEEP1 USP40 HMGCL
NQO2 ALG1L9P ODC1 WEE2-AS1 YPEL3 MPC2 CEP170B NSRP1 GPR19 CRYZL2P ENSG00000181135 ENSG00000268173 FKTN-AS1 ENSG00000232098 RGCC CASP8 DCAF6 EFNA4 ZNF503 ALDH3A2 RBBP9 ENSG00000223398 FBXO22 VIP CDC73
ESYT2 TNFAIP3 NOP56 C17orf100 ZNF248 MED25 PKD1L2 SYNGR2 CIB2 GABARAPL1 HNRNPC CBLB XRCC1 SAP30-DT ZSCAN12 NLK UQCR10 DNER MTATP6P20 SH3BP2 UBL5 SAP18 ZBTB43 RPS6 GRIK4
NR1D2 RPL35 DNAAF9 ZNF160 AC026202.2 RPL31 LRIG1 SYNRG TUT7 GINM1 EIF3B NR1D1 LUC7L2 POLR1G ZNF169 FZR1 YIPF1 CERT1 LOC101927993 CCDC88C-DT HINT2 ZNF652 VPS16 PAXIP1 COMTD1
YY1 ACAA1 ZNF416 METAP1D C8orf33 ARHGDIA KLHDC10 ENSG00000152926 SSTR5 ENSG00000245526 HTR7P1 ENSG00000273084 COPS4 PDSS2 AL356488.2 NOP14 HAUS3 PUS10 RPL35A GLMP GRIN2C NCOA3 STK17A GPT TKT
ADGRE3 ZNRD2 CCNK CYP2E1 TSKU ANXA5 NSD3 PAQR4 INHBE N4BP1 DCTD AC025283.2 SNORD60 MSANTD4 NUP205 SNORD104 STX16-NPEPL1 BARHL1 BSN-DT LARP7 PTCD1 ZC3H14 ENSG00000234690 RPS20P28 ILK
LOC107986277 CCSAP GRB14 ENSG00000250299 IQGAP2 RAB3IP-DT BCL6B MAFG ENSG00000261717 ABL1 AC079305.3 NUP188 TADA3 MADD SSBP1 DPY30 ENSG00000267905 ENSG00000105793 CELF1 NOSIP Z82244.2 SLC3A2 TBCCD1 MYL12B DR1
ST3GAL2 IER3IP1 PYCARD ATXN1 FHIT PABPN1 TMEM201 RAD9A ZNF692 AC068205.2 C5orf24 SRF CDC42EP4 AK2 TMEM141 ENSG00000278773 GTF3C4 ADGRB3 ZNF823 ATF6B MYH9-DT ENSG00000267002 RORA ENSG00000272721 DOK4
H2BC3 FGD6 FAM187A MAPKAPK3 ADH5 ABI2 CADM1 GLDC LRSAM1 ENSG00000273004 STX16 MFSD1 NUCB2 VIPAS39 RAB35 AKAP10 ZBTB9 CORO1C ENSG00000251131 BCAP29 CTDSPL2 RIMOC1 RPL5 DDI2 TMCC1
ID3 WDR3 ERAP1 SLC39A3 SVIP LOC100996660 VMP1 CFAP20 EDC4 MLLT10 TBL1X NFS1 FOXRED1 MVK ENSG00000268790 PPP1R13L YIF1B SMYD5 ENSG00000279663 LOC105371062 ENSG00000259088 GATAD2B DNAAF19 MAD1L1 UBE2R2
ENSG00000273345 CLDN6 NDUFA7 ZBTB41 CISH MOCS2-DT CHLSN PITX3 FAM8A1 ITPR1-DT DNAJC9-AS1 PRKCSH DIAPH1 LTBP1 PAM16 RCBTB1 ZNF550 ZC3HC1 TRPT1 YPEL2 SERPINB9 CBFB COQ8B WWTR1 CSNK1G3
TUBA3FP UBE2E3 SNHG8 ZNF426 NUTM2B-AS1 ARPC4-TTLL3 RAG1 GFI1 PJVK NCAPH SNORD15A ENSG00000268230 PPP6R2 TMCC1-DT BET1L C6orf136 OPA1 ENSG00000237301 EHD2 S100P WDR45B RAB2A NPM3 CCDC24 NQO1
SENP5 ENSG00000261071 KAT8 ENSG00000235042 TOMM40 ZNF321P FBLL1 H4C5 DEDD2 DCAF8 AMT OGFOD2 CCDC25 ABCC4 CRYZL1 MBD4 CNBP ZSCAN20 MOCOS FDX2 KRTDAP AAGAB GTF2H2C FCHSD2 NRBP1
LOC101929408 SOAT2 MANF ZNF7 TPP2 UBE2Q2 CCNY ENSG00000258655 ABRAXAS1 ANKRD12 BTF3L4 NOL9 EDEM1 HMGN3 LOC105372295 OLMALINC MTMR4 TAF2 UNC50 RER1 TAFA5 TUBE1 AC010976.1 ZFP1 RNF216
ODAD4 ENSG00000263934 EPOR AL360270.3 PSMA3 ENSG00000257878 PMPCA SNORA13 JARID2-AS1 AKAP11 ENSG00000177738 USP42 PUM2 KIAA0513 ASXL2 ZNF274 MEIS1 TSSK3 MTA1 ZFAND6 AC117394.2 ACYP2 STXBP5 AP002478.2 SLC25A46
MAPK6 STT3A-AS1 PRMT5-DT DDIT4 CPEB3 TBC1D8-AS1 PEX12 AC008572.1 MED24 ZNF543 EHBP1 LCAT CAPN7 EVA1B ATRX AC243585.2 STAT6 MIR3936HG KCTD18 HELQ SPAG7 AL031432.3 DLGAP4-AS1 KPNA2 AC009061.1
COX10 POLR1A MAP2K1 NSG2 ENSG00000272896 WIPI2 POLR3D ANKHD1-EIF4EBP3 PRMT5 AL137856.1 METTL4 RNU1-38P SNORD12C DMAC2L COMMD3 MATN3 RPL37A AC023137.1 MED22 RN7SL736P CLN3 ZNF606 PRKAA1 AC007601.2 NCAPD2
AL139424.1 ARAP3 WNK2 STK4 ENSG00000254027 ENSG00000272931 PAXIP1-DT LAMP1 FAM162A ACTR3 BCAR1 PPP3CC EXOC3L4 POLD1 SGSH ZSWIM7 EFHD1 SH2D6 TDRKH-AS1 LCA5L XPO6 AGK CFAP299 FOSL2 SEMA6A
KYAT1 RBM12 CLN5 ENSG00000247317 NDUFA3 SEMA4F LIMS1 POLK PPP1R15A DENND2C LINC00216 SLC23A1 POLI ENSG00000264545 MCM3AP-AS1 ENSG00000205794 RPS17 DRAP1 TRNP1 RPS11 NUP54 SFT2D3 DIMT1 ENSG00000274760 GNAI3
STK4-DT EIF3F CARHSP1-DT CYB5D2 CHST13 TXNIP CTPS1 UGDH-AS1 YLPM1 OBSL1 AC135050.5 SPATA41 TRAPPC10 SNORD101 HPCAL1 ENSG00000255182 FSAF1 SCAPER TMEM18-DT ACSL3 RCBTB2 ENSG00000234509 ABHD12 SLC38A2 ENDOG
ENSG00000239969 SRPRA BICRAL GGA2 DYRK1A ENSG00000253257 ENSG00000272752 RPS25 ARPC3 BCAP31 CIAO2A FAM107B DNAAF11 ENSG00000259900 AC136475.3 PSEN2 H4C16 FAM117A NKAIN1 WDR81 STK32C CD274 ENSG00000229931 FMNL3 KDM3A
RNF168 ZKSCAN1 MIR6081 ALDOA TOB1-AS1 KBTBD6 MORF4L1 ARSG C1QTNF6 TM9SF4 CNPY4 SCAND3 ENSG00000273724 GPC6 LINC01775 HERC4 GOLGA6A ENSG00000233396 CHEK1 ENSG00000236200 MTARC1 CALR3 LINC00479 YAE1-DT INTS8
HMGB1 UROD COPZ1 MYO1C NPHP4 LOC124906712 ENSG00000233058 ZNF606-AS1 LINC02980 ENSG00000229862 TPMT AC092944.1 SH2B1 ZNF714 DDX10 MTLN NDUFC2 PPM1N ENSG00000273654 WDFY3-AS2 C12orf76 PLPBP TRIP12 DTL PCAT7
SMG7 ESPNL ACER2 TIMM50 LMNB1-DT PPP1R3C INSR PKMYT1 SMC6 ENSG00000197912 NANOS1 TBX10 CCN2 TLL2 ENSG00000269139 HSD17B7 ENSG00000281010 PROC ENSG00000223745 NUP133 ENSG00000225506 B3GAT3 GPX3 ADHFE1 SLC12A1
HTT TRIM47 ENSG00000255835 ENSG00000259522 LNCATV PSMD4 DHX34 ENSG00000223734 SNAI1 ENSG00000236514 AC012615.1 EDEM2 LIMK2 ENSG00000257379 KIF3B UCKL1 MATCAP1 ENSG00000264187 SEL1L WRNIP1 ZNF213-AS1 ARPC2 SMAP2 ENSG00000236352 NDUFV2-AS1
DNAJC11 DPY19L4 AC016405.2 VSNL1 SPOPL MANBA MCU CCDC34 TRIB3 ZNF268 ALG8 MARCKS POLR2E VPS36 USP53 CEP295 HS3ST2 MIR5696 MATR3 GNG4 ZFAND5 ENSG00000254635 ZNF597 ST6GALNAC6 ANTKMT
CNOT11 RNF13 ASNSD1 HNRNPUL2-BSCL2 ATF2 LINC02777 NIPAL3 TXNDC9 FN3K GLB1L RCC1 ENSG00000259685 DCAF12 ZHX1-C8orf76 ARSB BRD2 LANCL2 TRPM4 MAPK12 PPA2 EBAG9 DUSP1 TRIM17 TTC17 RASGRF1
TMEM220 VPS51 AC137630.3 ZNF554 ENSG00000282278 ZBTB4 HRH3 LINC01962 SPATA6L IQCH HAUS5 FNDC3B H2BC7 DPY19L3 AC004803.1 EPN1 ENSG00000267751 ELAC2 GLTC1 ENSG00000267656 APOA2 KIAA1143 RBM17 ENSG00000235084 UBXN2A
NANP CCDC124 RPAP2 LOC102724220 MVB12B VPS54 MAPKBP1 AL356441.1 VCF1 ANAPC11 MOGS SCARNA17 HES4 MRPL57 TBC1D16 ZNF461 CLASP1 POU6F1 RTEL1-TNFRSF6B NEK3 SEZ6L2 JAGN1 ENSG00000259424 DIS3L2 FAM171A2
PLD3 ENSG00000198211 RNF19B VAPA TSEN54 NQO2-AS1 NEDD4 EXOSC4 BCL2L1 ASGR2 ESRRA LINC02987 STPG1 BCL7B ARMC8 P4HB NCOA4 MAT2B FIS1 HASPIN CEBPA PDE8A PCBP2 THUMPD2 PTPN23-DT
VAPB MBP ENSG00000267334 PCGF6 FBXO31 SNRPG AL157813.1 ZNF267 ZFP30 CCT5 MYO7A ZNF503-AS2 FUS PARP1 BBS9 HOXB5 MYO1B AC010907.2 MTRFR CDKN1A PPP3CB GNL1 MIR4521 CREBRF AC005332.4
UQCC6 ZNF16 PCMTD1 SEC23IP ATXN7L2 PFDN6 RNVU1-28 DGCR8 NUBPL PIAS4 ZBTB33 RNF43 AC017002.1 USP34-DT ENSG00000262633 MGA ITGA1 LONP1 LINC00467 ISM2 TIMM9 MAFA PRDX1 ENSG00000268364 EIF4E2
RNF6 COPS8-DT TIGAR SDK2 TRAPPC8 C8orf76 RANBP10 OGDHL SLC35B3 AL627171.1 VOPP1 RPS4Y1 POLM HEY2 NFE2L1 PDCD6 SIRT1 CDC50A PPP6R3 SH3BGR PLD6 HAPSTR1 ENSG00000262099 ZNF792 SEPTIN1
PPP5C SHCBP1 MNAT1 ZMYND8 SGCE MTHFD2 ZNRF2 TMEM161A NELFA MIIP GBX2-AS1 RAB5B MSANTD2 ENSG00000245750 RPL27A MIR6508 AC002310.2 TGOLN2 PHYHIPL NFYB TEFM GREB1 GSE1 XRRA1 INTS6
TBC1D8 PKIG DDB1 TPH2 AP1AR ODAD3 ENSG00000267385 GOLPH3L DLGAP1-AS6 ZNF587B NUDT22 R3HDM2-DT YWHAQ KRI1 ZMAT1 USP22 ARPC4 AL354892.1 CTDSP2 EHHADH SNRNP70 NPHP1 LINC01703 SPOUT1 COX4I1
E2F2 ZKSCAN4 TTC21B PANK3 DDX11-AS1 FBXW8 ERCC4 LINC01558 GLCE FILIP1L LINC03100 TMEM268 ARRDC2 GTF3C2 PET117 RB1 ITPRIP SRSF1 EBNA1BP2 GLS ASB15-AS1 WDR43 METRN STIP1 RC3H1-DT
ENSG00000223509 PLEKHF1 SC5D PNN ENSG00000281348 PABPC1 KNTC1 DRC9 AL133215.1 HP1BP3 PIERCE1 ENSG00000124224 TBCB MIPEPP3 LSM11 CTC1 LACTB2 TGFA GDAP2 APTR TNKS2-DT ASCC3 AL359711.2 RN7SL521P PRCC
TINF2 KCNQ1OT1 EXOSC7 DDX19A KCTD21-AS1 PC ITGA7 SLC25A40 MMRN1 NOMO1 ENSG00000235010 LINC01569 AC008667.4 UBASH3B RFPL2 HEY1 OXSR1 NKAPP1 TRIM28 SMIM26 KLF16 ENSG00000266929 RBM18 SSU72-AS1 GTSE1
AC004233.1 ZNF18 NFKBIL1 SERHL2 SLC25A3 KANK2 ALDH6A1 ENSG00000253917 MMP17 MIR191 SLC9A1 AQR AL117378.2 SMPD4 DIXDC1 JMJD7-PLA2G4B PDP1 PDPR NUS1 TRUB1 NHERF2 HNRNPDL NABP2 AFDN RRP9
GMPPB SWSAP1 ENSG00000273998 RPL34 SLC16A3 LARP1B CROCCP2 NR3C2 CROT ENSG00000245904 SCAMP5 ENSG00000273155 APOA1 LAPTM4B KLHL21 SERPINE1 PRELID1 ENSG00000272679 PAXBP1 APAF1 HIF1AN TMEM64 SEC14L5 RPS28 SEMA4B
NR5A1 XPA AC004233.2 ALDH7A1 DNAH14 EPM2A-DT IGHMBP2 WDR25 TFAP4 RIMKLA E2F1 ELFN1-AS1 NAXE RPS2P6 SP5 CC2D1A FUT4 ZNF784 INCENP ANP32A SRRD KBTBD11-OT1 SNRNP25 ZNF138 DNAJB11
ZDHHC7 PMS2P3 FGL1 OSTM1 HOOK1 LINC02482 IFRD2 TMEM234 AC005225.2 HSP90B1 ALPK2 RIC8A JMJD7 SUPT5H CLN8-AS1 CLUH TENT4B SEPTIN7P2 TBCC NSFL1C TET1 CHGB DDX6 HMGB2 TPST1
FBXL12 ENSG00000280440 TUT1 ATRN ANKRD31 VTI1A ZMAT2 AL109945.1 TTC13 RNU5E-1 EGLN2 TMEM120B MRPS2 LINC03065 TNFRSF21 TOMM22 LOX ENSG00000234494 SHPRH PDE6D FAM222A-AS1 SRSF6 KCTD7 TSEN15 ZSWIM6
OSBPL8 SNRK TM9SF2 EVA1A ENSG00000225806 NORAD AC120024.1 BCL2L13 ADAM22 ENSG00000279613 ENSG00000256164 CTSB ENSG00000257135 CDC42BPB MATN1 ZNF526 UBOX5 ENSG00000261459 C7orf25 LRATD2 MIR3153 C19orf47 SLMAP AC005921.2 PIK3R3
TTC28 SP6 LSP1P4 CHCHD1 PROX1-AS1 ENSG00000263212 EEFSEC UTP4 AC254633.1 MIR17HG AL732314.6 RPL3 BCAS2 CSNK2A1 AL359878.1 MOB3A ELL ENSG00000269107 DUBR DNAJB12 AXIN2 UBR7 APPBP2 NEU1 SMIM2-AS1
ARL4D NOL3 LRRC37A3 RAD21L1 SNX30-DT ELMOD3 LOC105372480 HNRNPA3 LOC100507053 ENSG00000264668 HSD11B2 LINC01089 BAIAP2-DT LINC01124 BUD13 ENSG00000272104 KDM2A RAB4A-AS1 MIR22HG MIR4515 CNNM4 GPS1 RPL30 PDF ILF2
AC073896.4 ZNF484 AK4 PRKCQ SERPINA1 KLC2 HPN ZNF491 ENSG00000239985 MYO1A SLCO4C1 WDR38 FLT3LG SDHAF2 WDFY1 PPP4R2 RPL4 MC5R NELFCD BRI3BP HLCS ENSG00000269095 CHN2 RNF11 MST1L
ZNF143-AS1 NXT1 AC012506.2 GUSB STARD6 ENSG00000251396 PARPBP BCAR3 FMC1 RNU11 C9orf163 LOC100420879 EAF1 SEPHS1 HIKESHI RNF7 ITGA5 CABP1-DT LINC02259 PRIMPOL IER2 FOSL2-AS1 ENSG00000258082 CDK19 LINC02453
ZBTB5 CCDC144CP UGP2 PYCR2 SLC50A1 PTRH2 MAD2L1BP MDM2 FKBP1A AC091053.2 ELOVL2-AS1 AKAP2 SETMAR SERGEF ENSG00000282206 CFL1 DBP KIF13A TMEM248 CATSPERG ENSG00000272410 AL451085.1 ROCK2 RN7SKP92 CDC20-DT
EIF2D EPS8L2 ENSG00000281162 SUGT1P3 H2AC7 RFXANK RAB3IL1 INTS6-AS1 SLC38A4-AS1 SNHG25 AL357314.1 MIR378D2HG RBMS1 SYT8 MRPL37 AC087239.1 EIF4E APOH RSPH3 SLIRP DET1 LINC02985 SF3B4 TOR1A CISD1
FAM229B PITPNA-AS1 CEP95 TUBB HERC2P2 VPS39 PIK3C2A NMRAL1 PALS1 INO80B-WBP1 ENSG00000238290 ZNHIT2 LOC105373974 ARID5A PPHLN1 POLR2J4 PLA2G3 SYMPK GTF2A1 HNRNPF ENSG00000238058 PHLDB1 ANXA9 DOT1L MIR762HG
GGT1 TSC2 CTTN GPR137 COG6 LASP1 ANP32B VTA1 ABCD1 CD160 ASIC3 TRIM27 AC012313.9 NLN COQ5 ZNF3 TEX10 WDR91 LINC01101 ZNF385A CERCAM OTUD7B PNRC1 USP30 H3C12
SNHG3 B4GALT3 ACTG1 ELN ZNF778 MPZL1 RRBP1 ENSG00000272172 TBC1D17 ZFHX2 HEXIM1 ECH1 EMC3 WASHC4 ARID4B ENSG00000280607 MRPS17 NSUN5 TIGD1 TRUB2 AC027644.3 QTGAL GAR1-DT AC003102.1 SLC4A2
HSD17B1-AS1 HSPA8 NCOA7 CHCHD10 NUF2 CLN8 DDX49 MXD4 ENSG00000257327 ENSG00000269755 PBRM1 CEP68 NMNAT1 ELF3 ZBED6 NUBP1 GEMIN2 DOLPP1 CMPK1 RAB26 REV1 OBI1 NEK10 AL008718.2 AUP1
MTA2 AL023803.3 PARP9 ACSF2 COQ4 SPRY2 PSMD1 ENSG00000267228 MERTK ATP13A3 CDC42EP2 CBX8 AJM1 SNTG1 PEX14 CC2D2A RETSAT LPIN1 CIDECP1 ENSG00000283189 AL049612.1 FTL AC080013.5 POC1B-GALNT4 WARS1
PLPP5 WASHC2A NDOR1 MCOLN1 CCNT1 ENSG00000227589 NPLOC4 PDE4C TMBIM1 NDUFB1 MIR3913-1 TPI1 ENSG00000276470 ATP6V0A1 FRG1HP LINC00485 ENSG00000176700 EEF1A1P23 ENSG00000227036 RFX3 HNRNPH3 SLC29A2 NEK7 ASPHD1 PIGW
ETV3 ENO1 ACAD9 PXYLP1 GTF3C6 H2BC14 WDCP SPESP1 HDAC4-AS1 RNU2-2 APOE AC009560.1 ANXA4 MIR3190 TECPR2 AC005786.2 AAAS NDUFAF1 ENSG00000259579 FGGY TEX264 TFEB ZNF182 MRPL51 TXNRD2
CNPPD1 TNIP1 CFAP54 ARHGEF39 LRP12 ARF1 ZDHHC2 WDR62 LRP11 SEPTIN8 MCM8 TRIM52 ENSG00000255136 ZNFX1 NDUFA12 HSPA1L ARRB2 EIF3G ZNF362 C14orf93 LAMB2 TLE1-DT ENSG00000279859 EGLN3 SLC37A4
DDX39A KCTD3 ENSG00000234233 ETNK1 ADSS1 CDKL1 AC092143.2 ATP6V1G2-DDX39B CTR9 ATF6-DT PELO GMCL1 ENSG00000232104 RNU4-1 ACADM RAB7A VRK2 GON7 ESAM AP001107.2 THYN1 BLTP3B-DT SRRM1 AC016257.1 NEDD8
SLC66A1 SCARNA2 LIN54 HAL GRM1 CCND1 NR2C1 PHF21A ZBED8 DCTN4 FAM204A JOSD1 TMEM129 GATAD2A SNHG19 SPHK1 ENSG00000229766 RAB27A TMEM183A NAA15 RUSC1 TPK1 GTF3C5 AC005224.1 ENSG00000283580
DYNC1LI2 CCND3 AC008608.2 SHF YRDC KLHL42 PPP4R1 ITGA3 TMEM107 ENSG00000258633 UNC13A LBX2-AS1 LDHA AHI1-DT AP3S2 NOM1 PFAS AKR7A2 CMTM3 HPS5 MYSM1 HLA-DMA SLX9 CASD1 KHK
ENSG00000280734 ENSG00000267475 RPL34-DT RPRD2 ENSG00000260526 RAB3GAP2 JMJD6 L2HGDH MIR5093 CTSH ENSG00000267036 MICU3 BHMT2 BAIAP2L2 TOMM34 ZNF799 GRB7 PPIL4 ZNF516-AS1 SKA3 FBH1 DEAF1 PEX11B AC078846.1 NDUFS2
APIP ANKMY1 ALG3 SNX10-AS1 NUP98 ENSG00000236269 DISC1 ENSG00000145979 TREX1 USP6NL TBC1D2B CTNNA1 MED21 GTSE1-DT ENSG00000226220 ZNF843 SURF4 CD59 AMD1 AC110285.5 AC069213.1 ARAP1 XPOT ENSG00000264488 ART4
LZTS3 PPRC1 KLF10 ATP1B1 OPN3 EEF1D AC114956.3 ENSG00000196605 GAREM1 KLC1 GTF2IRD1 KCNIP1-AS1 ZNF655 PEX10 LINC01547 CALB1 WDR75 TULP3 RAB5A AL392046.1 NVL PCGF2 UBXN11 ENSG00000279048 TDG
AL139246.5 ENSG00000133961 NUP37 PSMD7 AC002470.1 CEACAM1 ZNF195 INTS14 OVCA2 SLC25A20 ENSG00000120709 PLEKHH3 MED28-DT ABCB9 TSLIG3B ATP5MC3 MRPL28 GARRE1 MFF-DT UBE2G1 PGGT1B MED26 OSER1-DT TYMP RFNG
AC015795.1 ENSG00000273674 SAMD4B SLC7A6OS NOB1 ENSG00000280987 SMARCAL1 RIOK1 NDUFS3 TMA7 AC135048.3 NRP1 BCKDK AL158152.2 SNRPC CYP4F36P MTMR12 SGPL1 IGF2BP2 RNF130 TMEM65 RNASET2 METTL23 STAU1 PRSS23
TWF2 ENSG00000268400 TIGD2 HPS4 ZMIZ2 SNORA73A MEMO1 ABCA17P ENSG00000278952 SNHG21 PDCD4 SIAH1 SLC5A2 SLC25A42 ENSG00000238287 C1GALT1C1L HERC3 MANCR C18orf32 ZBTB21 LCN12 NCOR1 CAMK2N1 RSBN1L LGALS8-AS1
MOB4 PIK3R2 SEC24B-AS1 COMMD9 ZNF354B SLC22A11 CWF19L1 ENSG00000223768 ENSG00000168852 AC025048.1 NT5C3B ARHGAP18 MSI2 IFTAP EML2 FBXO34-AS1 ZNF549 MED10 AC009812.1 ZDHHC8 SEC62 MYO1D ARIH2 GDF15 ENSG00000271576
COA1 TENT4A PLSCR1 CAMK2B ARIH2OS RNF103 AC074286.1 AC099343.2 GAN PPP1R14B NME2 AC051619.8 CTCF HACD1 RPSAP31 NAAA RIDA ID1 OXR1 RGS5 ETNK1-DT KDM3B AL355303.1 ENSG00000259595 SNHG20
PLA2G6 SLC39A1 EIF2B1 REEP6 VPS72 ZCCHC7 SERPINA5 HSD17B3-AS1 ENSG00000263627 ENSG00000233038 OSTC LOC100652758 TTC9C PPP4R3B ENSG00000215154 ZNF57 ZNF329 YIPF2 HMGN1 SEC22B ABLIM2 PGP DCAF5 LMO7 TMEM134
PPP3R1 FOXA3 GTF3C2-AS2 HSPA1A MLST8 AC016738.1 TAF3 SLC7A6 MAGEH1 CARNMT1 HGH1 AKAP19 PRPF8 TSPAN14 TTC1 KIN MRPL32 MRFAP1L2 RERE ENSG00000231188 RN7SL832P PPIA AC068724.1 MZT1 AC123768.2
ENSG00000198948 MED29 CEP76 PAK1 BPGM SFR1 FYN HMGN2 CENPA LRMDA SLC35F2 MED9 GOLGA8A KHDRBS1 MIX23 CKS1B ENSG00000272438 POM121 MYL5 OST4 CIRBP ENSG00000223546 TTLL12 CLIP4 SAR1A
INHA CCAR2 COL27A1 RECQL BANK1 PRKRIP1 IMPA2 SNX3 GTF2H1 ZFP90 TTC4 CCDC38 ERCC1 NAE1 BMPR1A LPCAT1 RNU6-7 ECHDC2 P3H1 ENSG00000259699 ALYREF LINC02971 LIN52 ENSG00000283201 ZBTB45
MAZ RNU6-1 SERPINA11 ALG1 CPSF3 SOS2 LRG1 CCT3 DPH6-DT HDAC1 PIK3IP1 CDON G6PC3 PCSK4 LNX2 LOC105369147 NUDT4 NSA2 SLC25A39 SORBS3 MIR301B NOP9 RNF145 THAP7 CXCL12

Factor: MYRF (myelin regulatory factor)
